Organism: Homo sapiens
Source: Enrichr library ARCHS4 TFs Coexp
Set type: genes whose expression correlates most with the named gene across public RNA-seq samples
Resource: http://amp.pharm.mssm.edu/archs4

Genes (299):
PPAN-P2RY11, PRPF8, ZNF296, NOP9, ZNHIT2, EPDR1, FASN, PRKDC, DDX39A, GTF3A, TMEM201, SCARB1, RP11-438J1.1, SPTBN2, MED26, ZNF574, WDR4, GATA1, SLC4A2, TOP1MT, SLX1A, PRRC2A, FKBP4, PRSS21, SIGMAR1,
MRPL4, KCNN4, ZNF408, SLC27A2, CIZ1, TMEM185B, RPL4, POLD1, FASTKD4, SAFB, TRMT2A, KLHL17, TDRD1, NOP2, RBM42, MRPS2, SHMT2, NFE2, ENTR1, PRELID1, DIDO1, MCM2, REEP4, TFR2, COMTD1,
PRCC, SLC25A6, TWNK, SCRIB, IMP3, PPP1R14B, LRFN4, THEM6, E2F4, NCAPD2, EIF5A, SF3B3, URB1, BRPF1, DUS3L, PTBP1, SLC38A5, C1QBP, INTS1, HDGF, IPO4, SPON2, BRIX1, BRD2, ZMYND19,
DPP7, DHX34, IDH2, PSMD3, ITPR3, HGS, GEMIN4, DUS1L, PIEZO1, HS3ST4, EIF3B, AR, CHERP, RPP25, TRAP1, H2AX, TCOF1, TRMT61A, LRRC14, DUT, MKI67, TRIM28, CDC37, ADAM15, CD320,
EXOSC4, GANAB, SURF6, SETD1A, NLE1, MAF1, ZNF598, NAPRT, RBM15, NUMA1, HNRNPL, RPL8, SRSF2, BLTP2, ATP13A1, NOP14, MEN1, NUP188, NDOR1, RCC1, SMIM10, SNRPA, REPIN1, RRS1, DHX37,
MRPL37, PPP1R15B, SNAPC4, KIFC1, AMDHD2, SRRT, IFRD2, CREBZF, TUFM, NELFB, PA2G4, TM4SF1, RANBP1, ANAPC2, CNRIP1, EIF4G1, WDR46, SLC25A15, SF1, PHF5A, SNRPB, TRIB1, MRPS34, THAP7, YARS1,
SLC52A2, EIF3C, RBM14, HAGHL, PYCR1, USP36, PMPCA, HASPIN, HSF1, BCOR, ALYREF, GCN1, HOXC13, YRDC, CH507-42P11.8, TOMM40, INCENP, MRPL12, SLC39A3, FEN1, DDX54, SRSF9, NOC2L, SRM, LY6K,
PES1, CYC1, SMAD6, TTC36, HNRNPM, ADRM1, NUDT8, TAF1D, POLD2, ZNF646, PLCB3, SRSF1, REX1BD, PABPC4, RCE1, SSRP1, MCM7, PDCD11, VARS1, CT45A6, TTLL12, U2AF2, MAZ, COASY, SART1,
ATAD3A, SCAND1, NOLC1, TONSL, NOL6, RNF126, PSMG1, BYSL, DKC1, ADAMTS1, SND1, FARSA, DAZAP1, GSG1L, RRP1, SACK1D, CYTL1, KLF1, SDHA, HNRNPAB, EIF3G, YIF1B, THOP1, CBX8, ZNF764,
SGK1, CLUH, RAVER1, FPGS, TRIM11, STIP1, QSOX2, MAFK, NT5C, EBNA1BP2, MTDH, THOC3, SLC25A10, CLEC11A, RPS17, RPUSD1, MARS2, GRWD1, CCDC86, SDF4, SLC1A5, AFF1, EEF2, CDT1, TFDP1,
NXT1, CAD, PRMT1, MCM4, SEC16A, MTA2, NUP210, DPEP3, SF3A2, TRMT1, CLPTM1L, NPM3, RNF40, MRPS26, AK2, BOP1, CPSF1, TKT, HPS6, RECQL4, NME2, PHB2, NSUN2, MYBBP1A, SF3B2,
RP11-80H5.5, PRSS57, HSPBP1, DYNC2I2, PCNX3, HCFC1, ZXDB, WDR18, HMG20B, BRD9, PPRC1, RPS6KA4, GATA2, ASXL1, DPH2, ZNF593, TBL3, RALY, PPAN, RHOT2, RNF130, FADD, FREY1, SLBP

Set: MYC human tf ARCHS4 coexpression
